Transcription factor: bHLH39 (AT3G56980)
Species: Arabidopsis thaliana
Database: AGRIS AtRegNet

Unconfirmed direct targets, activated, PMID 25265867 (1):
VND7
